# ZNF83 (zinc finger protein 83)

Organism: Homo sapiens
Source: ChEA3 tissue library, skin
Content: genes co-expressed with the factor in samples of this tissue

Co-expressed genes (300):
SEPTIN14P21, RP4-654C18.1, ZBTB35, RP11-243J16.8, TUBB8P2, RP11-224O19.4, RPL35P6, EEF1B2P8, ZNF577, DTWD1, ZNF667, RP11-608O8.2, GPATCH2L, RP11-697N18.3, ZNF528, MAP3K13, RP11-1396O13.2, RSRP1, PRKY, HNRNPA1P5, PRDM15, CAB39P1, RP11-329J18.4, RP11-271K11.6, C18orf32,
EID3, ALDH1L1, IGSF6, SLC22A15, CYB5R4, LRRC37BP1, ALPK1, MTCYBP29, AVL9, GPCPD1, ZNF431, AC006978.6, CBLB, MTCYBP2, RP13-483F6.2, PLEKHM1P1, RP11-270F18.2, RP11-182J1.11, MMS22L, VPS8, XIAP, TRBV26OR9-2, ZNF841, TMEM89, NIBAN3,
DGKH, CSPP1, ST13P4, RP11-569A2.2, DDX50P1, GALR1, CHD2, RP11-177A2.5, USP8, PPP1R12BP2, SPIRE2, ZGRF1, PIGFP2, MPV17L, CYCSP10, RP11-46I8.1, ZNF621, ACOT11, SMAD2, MTCYBP14, ZNF506, NEIL1, SLC35A3, ZNF558, SERPINA10,
AGO3, LCOR, CTD-2554C21.2, KCNB1, SPN, C12orf76, TMC4, BGLAP, NKTR, CSNK1G1, RILPL1, ELMOD3, C2orf81, RP11-757C15.4, RP13-1056D16.2, VN1R82P, SCAND2P, HLA-L, LINC02210, DLL4, ZNF383, ZNF587, TMEM192, CLK1, TRMT9B,
CFLAR, CCDC30, SLC35E3, PKD1L2, CERT1, KLRD1, GOLGA2P5, AHSA2P, OLA1P3, CCDC125, LRRC37A2, ZNF239, AC008072.1, WTIP, C4BPB, ZNF670-ZNF695, COL28A1, TAS2R6P, FBXL13, GADL1, ACBD7, C12orf60, SNRPCP19, ANKRD36B, MDM4,
RP11-307A17.2, HELB, AKIRIN1P1, TTC14, ACAP1, ZNF439, ZNF26, LCTL, AC010733.5, ENPP7P3, NIT1, STAG3L5P, MORN3, CTCFL, TOGARAM2, USP47, RP11-529G21.3, CDIN1, FAM227A, RP11-56H16.1, SFXN5, PUS10, ATXN7, MCF2L2, LAIR1,
HERC4, CDKL5, NAIP, B4GALNT2, RP11-124L9.2, KLHL6, ZNF844, RPS6KA5, XKR4, GUSBP3, SNX14, ACSM2A, TMEM213, MTO1, AP000347.2, NFKBIZ, ZNF562, ZNF674, RP11-102M11.1, PCDHA4, PNISR, CA5A, SSTR2, LPIN1, ALG10B,
ZNF714, PRSS12, HMBOX1, AC093642.5, EEF1B2P3, EFCAB3, CATSPERB, AP4S1, RBM5, WASHC4, AP3B2, C5AR2, ZNF554, VPS13A, SLC9A6, RP11-241J12.1, SPATA6L, SLC2A5, PCSK7, AL023806.1, RGPD5, RABGAP1L, CEP112, ZNF471, RP11-224O19.5,
SLC14A2, EYS, AF224669.3, FNBP4, CYP3A5, RPAIN, CHST12, SEPTIN7P2, HSPA5, L2HGDH, ABC7-42404400C24.1, ZNF264, RP11-153I24.5, CAPS, LRCH3, TMC2, FBXO22, ALG11, POC1B, OGA, UNC80, EFCAB12, PARP15, ATG14, ZNF292,
CBX5P1, PPP5D1P, ZNF226, ZNF519, F2RL3, ZNF766, IFT81, RDH16, N4BP2L2, RP11-111M22.2, ABCB9, RP11-153M7.3, ZNF549, TEX9, SLC60A2, RP11-484L7.2, AC008834.2, AMN1, C9orf153, CLN5, ZBTB8B, ACSM2B, ZNF793, MAP1LC3B, TIGD1,
MSH5, IL33R, RP11-454F8.2, ZNF8, TMC7, ZC3H6, YIPF4, ASB18, CASP8, IGFL4, STK33, ANKRD12, ZNF765, SCART1, SACK1E, TANC2, KIF6, RP11-407P18.1, OPHN1, ZNF713, YAF2, ZNF382, HEMK1, AAK1, RP11-252A24.2,
IL12RB1, RP11-709A23.2, CEP126, POLR2J3, CBFA2T2, RP13-150K15.1, NOS2P3, RICTOR, KIR3DX1, MBD5, TMEM186, ZCCHC8, NWD1, MYORG, GTF2IRD2, RASSF6, SPATA31F1, RP11-44D5.1, ERVW-1, PABIR3, POPDC2, BBIP1, TTC7B, TMEM80, CROCCP3
